T-26c
Homo sapiens, Probes & Drugs

Targets (8):
- CHRM1 (cholinergic receptor muscarinic 1): biochemical pActivity 5.0
- TMEM97 (transmembrane protein 97): biochemical pActivity 5.34
- MMP2 (matrix metallopeptidase 2): biochemical pActivity 7.74
- MMP10 (matrix metallopeptidase 10): biochemical pActivity 6.8
- MMP3 (matrix metallopeptidase 3): biochemical pActivity 6.22
- HRH1 (histamine receptor H1): biochemical pActivity 7.01
- MMP8 (matrix metallopeptidase 8): biochemical pActivity 6.11
- MMP13 (matrix metallopeptidase 13): inhibitor; biochemical pActivity 11.16
